Compounds and their targets, DGIdb
Organism: Homo sapiens

CANGRELOR TETRASODIUM: P2RY12 (inhibitor; ChEMBL)
CLOPIDOGREL BISULFATE: P2RY12 (inhibitor; ChEMBL)
REGRELOR DISODIUM: P2RY12 (inhibitor; ChEMBL)
PRASUGREL HYDROCHLORIDE: P2RY12 (inhibitor; ChEMBL)
SELATOGREL: P2RY12 (inhibitor; ChEMBL)
TICLOPIDINE HYDROCHLORIDE: P2RY12 (inhibitor; ChEMBL); KDM4E (DTC)
ELINOGREL: P2RY12 (inhibitor; ChEMBL, TTD, TdgClinicalTrial)
BX 667: P2RY12 (inhibitor; GuideToPharmacology)
CLOPIDOGREL (ACTIVE METABOLITE): P2RY12 (inhibitor; GuideToPharmacology)
BX 048: P2RY12 (inhibitor; GuideToPharmacology)
PSB-0739: P2RY12 (inhibitor; GuideToPharmacology)
AZD1283: P2RY12 (inhibitor; GuideToPharmacology)
COMPOUND 4 [PMID: 23083103]: P2RY12 (inhibitor; GuideToPharmacology)
R-138727: P2RY12 (inhibitor; GuideToPharmacology)
COMPOUND 58L [PMID: 30843696]: P2RY12 (inhibitor; GuideToPharmacology)
ARL66096: P2RY12 (inhibitor; GuideToPharmacology)
COMPOUND 4 [PMID: 22984835]: P2RY12 (inhibitor; GuideToPharmacology)
COMPOUND 20O [PMID: 22984835]: P2RY12 (inhibitor; GuideToPharmacology)
INS49266: P2RY12 (inhibitor; GuideToPharmacology)
[3H]PSB-0413: P2RY12 (inhibitor; GuideToPharmacology)
AR-C67085: P2RY12 (inhibitor; GuideToPharmacology); P2RY11 (agonist; GuideToPharmacology)
AP4A: P2RY12 (inhibitor; GuideToPharmacology); P2RY2 (agonist; GuideToPharmacology); P2RY13 (inhibitor; GuideToPharmacology)
CANGRELOR: P2RY12 (inhibitor; GuideToPharmacology, PharmGKB, TTD, TdgClinicalTrial); P2RY13 (inhibitor; GuideToPharmacology)
REGRELOR: P2RY12 (inhibitor; GuideToPharmacology, TTD, TdgClinicalTrial)
[33P]2MESADP: P2RY13 (agonist; GuideToPharmacology)
MRS2211: P2RY13 (inhibitor; GuideToPharmacology)
MRS2603: P2RY13 (inhibitor; GuideToPharmacology)
2MESAMP: P2RY13 (inhibitor; GuideToPharmacology); P2RY12 (inhibitor; GuideToPharmacology)
UDP-GLUCURONIC ACID: P2RY14 (agonist; GuideToPharmacology)
MRS4183: P2RY14 (agonist; GuideToPharmacology)
MRS2690: P2RY14 (agonist; GuideToPharmacology)
MRS2802: P2RY14 (agonist; GuideToPharmacology)
MRS2905: P2RY14 (agonist; GuideToPharmacology)
α.β-METHYLENE-2-THIO-UDP: P2RY14 (agonist; GuideToPharmacology)
UDP N-ACETYL-GLUCOSAMINE: P2RY14 (agonist; GuideToPharmacology)
2-THIO-UDP: P2RY14 (agonist; GuideToPharmacology)
UDP-GLUCOSE: P2RY14 (agonist; GuideToPharmacology); GPR17 (agonist; GuideToPharmacology)
MRS4174: P2RY14 (inhibitor; GuideToPharmacology)
MRS4625: P2RY14 (inhibitor; GuideToPharmacology)
PPTN: P2RY14 (inhibitor; GuideToPharmacology)
